# mannosyl-inositol phosphorylceramide metabolic process

Organism: Candida parapsilosis CDC317
Source: Gene Ontology annotations
Aspect: biological process
Evidence codes: IEA electronic annotation

The chemical reactions and pathways involving mannosyl-inositol phosphorylceramide, any lipid with a phosphodiester bridge between an inositol residue and the ceramide group which contains a phosphoryl (-P(O)=) groups and a mannose derivative.

Genes annotated directly (2):
- SUR2 (sphingosine hydroxylase): acts upstream of or within, IEA
- SCS7 (fatty acid alpha-hydroxylase): acts upstream of or within, IEA

Identifier: GO:0006675
Synonyms: mannose inositol phosphoceramide metabolic process; mannose inositol phosphoceramide metabolism; mannose-inositol-P-ceramide (MIPC) metabolic process; mannose-inositol-P-ceramide (MIPC) metabolism; mannosyl-inositol-phosphorylceramide metabolism; MIPC metabolic process
Parent terms: is a inositol phosphoceramide metabolic process; is a glycosphingolipid metabolic process
